Organism: Arabidopsis thaliana
Source: Gene Ontology annotations
Aspect: biological process
Evidence codes: IDA direct assay; IEA electronic annotation

Genes annotated directly (4):
- AT1G76670 (Nucleotide-sugar transporter family protein): involved in, IDA PMID:15456736
- AT1G77610 (EamA-like transporter family protein): involved in, IDA PMID:15456736
- GONST1 (golgi nucleotide sugar transporter 1): involved in, IDA PMID:23695979
- GONST4 (golgi nucleotide sugar transporter 4): involved in, IEA

GO term: GDP-fucose transmembrane transport
The directed movement of GDP-fucose into, out of or within a cell, or between cells, by means of some agent such as a transporter or pore. GDP-fucose is a substance composed of fucose in glycosidic linkage with guanosine diphosphate.
Identifier: GO:0015783
Parent terms: is a purine nucleotide-sugar transmembrane transport
